microRNA set: chr13 80125487 80131025
Species: Rattus norvegicus
Database: miEAA, miRBase Cluster precursor

microRNAs (3):
rno-mir-199a, rno-mir-214, rno-mir-3120
